# Squamous Cell Carcinoma, Metastatic

Organism: Homo sapiens
Source: Harmonizome dataset DisGeNET Gene-Disease Associations
Set type: disease
Association: gene-disease associations curated from genetic association studies
Measurement: genetic association by data aggregation from genome-wide association and other genetic association studies

Genes (13):
JAK3, SMUG1, STAT3, PIK3CG, CCL19, PIK3CB, EGFR, CCR7, VEGFA, PIK3CD, BRCA2, PIK3CA, CDC42

Link: https://www.disgenet.org/browser/0/1/0/C0334246
